very-long-chain (3R)-3-hydroxyacyl-CoA dehydratase activity
Gallus gallus, Gene Ontology annotations

Catalysis of the reaction: a very-long-chain (3R)-3-hydroxyacyl-CoA = H2O + a very-long-chain (2E)-enoyl-CoA. This reaction is the third (dehydration) step of the four-step fatty acid elongation cycle in the endoplasmic reticulum that extends fatty acids of C-16 or longer with an additional 2-C unit.

Identifier: GO:0102158
Synonyms: very-long-chain 3-hydroxyacyl-CoA dehydratase activity
Parent terms: is a (2E)-enoyl-CoA hydratase activity
Aspect: molecular function
Evidence codes: IEA electronic annotation; ISS sequence or structural similarity

Genes annotated directly (4):
- HACD4 (3-hydroxyacyl-CoA dehydratase 4): enables, IEA
- HACD1 (3-hydroxyacyl-CoA dehydratase 1): enables, IEA
- HACD3 (3-hydroxyacyl-CoA dehydratase 3): enables, IEA; ISS
- HACD2 (3-hydroxyacyl-CoA dehydratase 2): enables, IEA
